# chromosome morphology variant WBPhenotype:0001348

Organism: Caenorhabditis elegans
Source: WormEnrichr library Phenotypes WormBase 2018
Set type: genes associated with a phenotype

Genes (24):
- air-1 (Aurora kinase)
- arl-5 (ADP-ribosylation factor-like protein 5)
- brc-1 (Breast cancer type 1 susceptibility protein homolog;RING-type E3 ubiquitin transferase BRCA1)
- brd-1 (BRCA1-associated RING domain protein 1)
- coh-3 (Rad21/Rec8-like protein C-terminal eukaryotic domain-containing protein)
- csr-1 (Piwi domain-containing protein)
- drh-3 (Helicase ATP-binding domain-containing protein)
- ego-1 (RNA-directed RNA polymerase)
- ekl-1 (Tudor domain-containing protein)
- fem-3 (Sex-determination protein fem-3)
- him-1 (Structural maintenance of chromosomes protein 1)
- ima-2 (Importin subunit alpha-2)
- imb-1 (Importin N-terminal domain-containing protein)
- knl-1 (Outer kinetochore KNL1 complex subunit knl-1)
- mett-10 (U6 small nuclear RNA (adenine-(43)-N(6))-methyltransferase)
- npp-9 (Nuclear Pore complex Protein)
- rad-51 (DNA repair protein RAD51 homolog)
- ran-1 (GTP-binding nuclear protein ran-1)
- ran-2 (Ran GTPase-activating protein 2)
- ran-3 (Regulator of chromosome condensation)
- rec-8 (Meiotic recombination protein rec-8)
- syp-3 (Synaptonemal complex protein 3)
- top-3A (DNA topoisomerase 3)
- zim-2 (C2H2-type domain-containing protein)
